Cell type: Mesenchymal stromal cell, Kidney
Species: Mus musculus
Database: CellMarker 2.0
Cell Ontology: CL:2000061
Papers: Kidney Single-Cell Atlas Reveals Myeloid Heterogeneity in Progression and Regression of Kidney Disease. Journal of the American Society of Nephrology : JASN 2020 (PMID 32978267)
Tissue: Kidney
Condition: normal

Marker genes (3):
- Col1a1 (collagen, type I, alpha 1): experiment (PMID 32978267)
- Pdgfrb (platelet derived growth factor receptor, beta polypeptide): experiment (PMID 32978267)
- Serpine2 (serine (or cysteine) peptidase inhibitor, clade E, member 2): experiment (PMID 32978267)
